Organism: Danio rerio
Source: Alliance of Genome Resources disease annotations
Evidence codes: IEA electronic annotation

Associated genes (4):
- svila (supervillin a): implicated via orthology, IEA based on SVIL (Hsa)
- svilb (supervillin b): implicated via orthology, IEA based on SVIL (Hsa)
- svilc (supervillin c): implicated via orthology, IEA based on SVIL (Hsa)
- svild (supervillin d): implicated via orthology, IEA based on SVIL (Hsa)

Disease: myofibrillar myopathy 10
A myofibrillar myopathy characterized by onset of muscle pain, cramping, and exercise fatigue in the first or second decades of life that has material basis in homozygous or compound heterozygous mutation in the SVIL gene on chromosome 10p11.23.
Identifier: DOID:0112108
Synonyms: MFM10; SVIL-RELATED CONDITION
Parent terms: is a autosomal recessive disease; is a myofibrillar myopathy
